# Pituitary stalk interruption syndrome

Organism: Homo sapiens
Source: Enrichr library DisGeNET
Set type: genes associated with a disease
Resource: https://www.disgenet.org

Genes (13):
CDON, GH1, GPR161, HESX1, LHX4, OTX2, POMC, PROK2, PROKR2, ROBO1, SIX3, SOX3, WDR11
